Disease: Jaberi-Elahi syndrome
Species: Homo sapiens
Database: GenCC gene-disease validity submissions
Identifier: MONDO:0060711

Genes (1):
- GTPBP2 (GTP binding protein 2): definitive (autosomal recessive, Ambry Genetics); definitive (autosomal recessive, ClinGen) PMID:25061210 PMID:26675814; strong (autosomal recessive, Genomics England PanelApp); strong (autosomal recessive, Labcorp Genetics (formerly Invitae)) PMID:26675814 PMID:28454995; 2 more
